Organism: Mus musculus
Source: miEAA, GO Annotations indirect mature

microRNAs (41):
mmu-miR-467f mmu-miR-9-5p mmu-miR-1198-5p mmu-miR-188-5p mmu-miR-511-3p mmu-miR-466k mmu-miR-3100-3p mmu-miR-19b-3p mmu-miR-17-5p mmu-miR-466l-5p mmu-miR-362-3p mmu-miR-129-5p mmu-miR-15a-5p mmu-miR-329-3p mmu-miR-466i-3p mmu-miR-1941-3p mmu-miR-669f-3p mmu-miR-1187 mmu-miR-466a-5p mmu-miR-99b-5p mmu-miR-466i-5p mmu-miR-758-3p mmu-miR-1958 mmu-miR-466d-5p mmu-miR-190a-5p
mmu-miR-466e-5p mmu-miR-425-5p mmu-miR-875-3p mmu-miR-743a-3p mmu-miR-466f-3p mmu-miR-741-3p mmu-miR-743b-3p mmu-miR-466p-5p mmu-miR-34b-5p mmu-miR-1264-3p mmu-miR-370-3p mmu-miR-876-5p mmu-miR-666-3p mmu-miR-542-3p mmu-miR-669n mmu-miR-30e-5p

microRNA set: regulation of locomotor rhythm (GO:1904059)
